FAT2
Homo sapiens, miEAA, NPInter mature

microRNAs (4):
- hsa-miR-16-1-3p
- hsa-miR-183-3p
- hsa-miR-542-3p
- hsa-miR-548b-3p
